ESR2 (estrogen receptor 2)
Homo sapiens, ChEA3 tissue library, muscle

Content: genes co-expressed with the factor in samples of this tissue

Co-expressed genes (300):
MLANA, MPV17L, ZNF814, RORA, RP11-9J18.1, ZBTB25, CFLAR, MDM4, KMT2C, ARL17B, ABCC9, CIITA, ABCA5, RP11-551L14.4, UBN2, GABPB2, SLC52A1, MED28, SMG1, ZNF546, HSPBAP1, DLEU1, LRCH3, SPATA31G1, MAPKAPK5,
CARINH, ZNF280D, SOX6, ARIH1, RIF1, PCDHGA8, INO80D, SYNE2, AL354822.1, VPS53, HERC2P9, ARID1B, BCAS3, ZNF782, SHPRH, FBXL20, VPS13D, SLC16A10, SNRPGP4, CFAP70, CATSPER2, KDM7A, P2RX5-TAX1BP3, DPH6, SMG1P5,
PDE4D, RP11-568K15.1, RC3H1, SLC60A2, RALGAPA2, DDI2, USP31, ZNF891, ZC3H6, NHLRC2, ASH1L, HYKK, MFSD1P1, RP11-386I23.1, DGKG, TTC7B, HOOK3, ARSG, AP3B2, CH17-472G23.4, NRDE2, PIAS2, TCF23, WDR7, TMEM236,
PEX5L, LRIG2, CASP10, SNX29P2, DENND4A, BCLAF3, POLR2J3, RP11-730A19.5, INPP5B, TPRXL, RP11-453N18.1, ZNF383, NFX1, ADAM20, BMP2KL, LRRC37A2, SSH2, SMG1P1, GPLD1, LINS1, F2RL3, BEST3, MKRN5P, ZNF7, PCDHGB8P,
RPS6KA5, LAT2, AFF1, NPIPB4, NAA25, RALGAPA1, EPC1, NCOR1, PLEKHM1P1, ZNF674, RP11-1023L17.1, CMSS1, CATSPERG, PCDHGB9P, AGO3, DMD, TMC2, PSMG4, CCL22, ZBTB43, FYB2, C2orf92, MSANTD1, SPDYE16, N4BP2L2,
ZNF440, ZNF44, FMO5, ATOSA, RP11-231P20.2, AC004076.7, RAB21, ERVW-1, ZNF844, BMS1P1, SIDT1, SLC25A16, NCMAP, ZNF264, MTPAP, PCDHGA6, HCAR1, RP1-106C24.1, AC000367.1, GANC, CXCR6, KANSL1, GPATCH2L, RICTOR, ZNF506,
NOL9, ZBTB20, RLIMP1, AKR1B15, DNHD1, ANKLE1, ADCY10P1, GS1-115G20.2, ARL17A, AC024560.3, RP11-15J10.8, PTPRQ, DDX50P1, RSKR, CTD-2026D20.3, HYCC2, SPPL2A, RP11-44D5.1, ACSF3, RP11-274B21.1, ATP8A2P2, RP11-58E21.1, IKZF3, RP11-484L7.2, ZNF549,
YWHAQP5, DCAF4L1, TIGD1, CTD-2540L5.9, PCNT, PTH2R, RBM28, BAZ2B, CLIP1, TAF1, PLEKHD1, ZC3H12D, CEP350, XPNPEP3, MTO1, HINFP, TMEM14EP, RP11-111M22.2, EXOSC6, ZNF527, USP6, ZNF552, DDX10P1, MYO15A, ETF1P2,
TUT4, ZNF445, UHRF2P1, STAG3, ATXN7, SMYD4, CHST12, SCAI, SSTR2, TAF8, POU5F2, ANGPT2, ELMOD3, PPM1L, USP54, SMG1P3, KANSL1L, RP11-454F8.2, CLMN, SGK3, HYPK, SZT2, ZZEF1, MBD5, SLC35E3,
RFFL, RP5-1198O20.5, KLF8, ZNF101P2, COL28A1, SPIB, GAPVD1, CROCCP3, ITGAD, PKD1L2, RP11-829H16.5, ZNF791, BCL2L14, MEGF11, ADGB, CTCFL, ZBTB16, IGSF6, ZNF774, FUT1, GLB1L3, RP11-226E21.4, LNPEP, GPR155, SMG1P7,
ADAM32, ABRAXAS1, RP11-307A17.2, RP11-124D2.7, TTC34, USP49, MACROD2, SMAD2, SLC14A2, ZNF407, SLC25A45, ELK4, ZNF429, KIAA1217, ATAD2B, EFCAB5, GRM6, TSPYL6, ZNF431, PUS10, MDN1, CACUL1, RP11-339B9.1, UNC13C, VPS13B,
MED13, MAP4K1, CMYA5, ZBTB37, PDZD7, SPN, ELF2, KIAA0825, SFXN5, UPB1, CTD-2554C21.2, ZNF26, PEX26, ZCCHC2, TMEM192, AKAP6, SMG1P4, C12orf76, CCDC144BP, POLR2J2, PINLYP, PDE6A, GOLGA2P5, DIAPH2, RP11-124L9.2
